GOBP_BIOMINERAL_TISSUE_DEVELOPMENT
Mus musculus, MSigDB 2026.2.Mm, GO biological process

biomineral tissue development

Exact source: GO:0031214

Members (192):
Actn3, Acvr1, Acvr2a, Acvr2b, Adgrf2, Adgrf4, Adgrg6, Adgrv1, Adrb2, Ahsg, Alox15, Alox5, Alpl, Amelx, Amtn, Ank, Ano6, Arl15, Asgr2, Aspn, Asxl2, Atf4, Atg4b, Atp2b1, Atp2b2,
Atraid, Axin2, Bcor, Bglap, Bglap2, Bglap3, Bmp2, Bmp2k, Bmp4, Bmp6, Bmp7, Bmpr1a, Bmpr1b, Bmpr2, Ccdc154, Ccn1, Ccr1, Ccr1l1, Cd276, Cdon, Cebpb, Cer1, Cftr, Clec3b, Cnnm4,
Col1a1, Col1a2, Col6a1, Comp, Creld2, Csf1r, Cst5, Cyp27b1, Ddr2, Dicer1, Dlk1, Dmp1, Dspp, Duox2, Ecm1, Eif2ak3, Enam, Enpp1, Ercc2, Fam20a, Fam20c, Fbn2, Fbxl15, Fbxo5, Fgf23,
Fgfr1, Fgfr2, Fgfr3, Fgr, Fkrp, Fosl2, Foxo1, Fzd9, Gas6, Gata1, Gja1, Gpc3, Gpm6b, Gpnmb, Grem1, Hacd1, Herc1, Hey1, Hey2, Hif1a, Ibsp, Icmt, Ifitm5, Ift80, Igf1,
Isg15, Itgb6, Kl, Klf10, Klk4, Lep, Lgr4, Lhfpl6, Lox, Ltbp3, Ltf, Matn1, Mef2c, Mepe, Mgp, Mia3, Mmp13, Msx2, Mtss1, Nbr1, Nectin1, Nell1, Nfe2, Nfix, Nos3,
Notch1, Notum, Nt5e, Oc90, Odaph, Osr1, Osr2, Ostn, Otol1, Otop1, P2rx7, Phex, Phospho1, Pikfyve, Pkdcc, Ppara, Prickle1, Ptger2, Ptgs2, Pth, Pth1r, Ptk2b, Ptn, Rflna, Rflnb,
Rogdi, Rspo2, Rxra, Rxrb, S1pr1, Sbds, Sbno2, Sgms2, Slc20a1, Slc20a2, Slc24a3, Slc4a2, Slc8a1, Smad3, Smpd3, Snx10, Sox9, Sp7, Spp1, Srgn, Stim1, Suv39h1, Tbx1, Tcf7l2, Tcirg1,
Tent5a, Tfap2a, Tgfb1, Tmem119, Tmem38b, Trpm4, Tspear, Twist1, Txlng, Vdr, Wdr72, Wls, Wnt10b, Wnt11, Wnt4, Wnt6, Zmpste24
